Organism: Mus musculus
Source: TISSUES (Jensen lab), knowledge channel; confidence from 1 to 5
Aspect: BrendaTissueOBO

Genes annotated directly: confidence 4, UniProtKB-RC (5):
- Lipf (lipase F, gastric type)
- B9d1 (B9 protein domain 1)
- Vcam1
- Lipg
- Synj2 (synaptojanin 2)

Term: endothelial cell
The main type of cell found in the inside lining of blood vessels, lymph vessels, and the heart.
Identifier: BTO:0001176
Parent terms: part of endothelium; part of heart; part of blood vessel endothelium
